Organism: Homo sapiens
Source: GenCC gene-disease validity submissions

Genes (1):
- ACSF3 (acyl-CoA synthetase family member 3): definitive (autosomal recessive, ClinGen) PMID:21785126 PMID:21841779; strong (autosomal recessive, Labcorp Genetics (formerly Invitae)) PMID:21785126 PMID:21841779; supportive (autosomal dominant, Orphanet) PMID:21841779; moderate (autosomal recessive, PanelApp Australia) PMID:21841779 PMID:30740739; 1 more

Disease: combined malonic and methylmalonic acidemia
Identifier: MONDO:0013661
